Organism: Homo sapiens
Source: Rat Genome Database disease ontology annotations
Evidence codes: IAGP association of genotype and phenotype

Genes annotated directly (1):
- PEX13 (peroxisomal biogenesis factor 13): IAGP from ClinVar; IAGP from OMIM; IAGP from ClinVar PMID:10332040; 5 more

Disease: peroxisome biogenesis disorder 11A
A Zellweger syndrome that has material basis in homozygous mutation in the PEX13 gene on chromosome 2p15.
Identifier: DOID:0080485
Synonyms: PBD11A; peroxisome biogenesis disorder 11A (Zellweger)
Parent terms: is a peroxisomal biogenesis disorder; is a Zellweger syndrome
